# intracellular sequestering of iron ion

Organism: Homo sapiens
Source: Harmonizome dataset GO Biological Process Annotations 2023
Set type: biological process
Association: gene-biological process associations from curated gene annotations
Measurement: association by literature curation

The process of binding or confining iron ions in an intracellular area such that they are separated from other components of a biological system. (Gene Ontology, GO_0006880)

Genes (7):
BDH2, FTH1, FTH1P19, FTHL17, FTL, FTMT, SRI

Link: http://amigo.geneontology.org/amigo/term/GO_0006880
